Compounds and their targets, DGIdb
Organism: Homo sapiens

LY293284: HTR1A (agonist; GuideToPharmacology)
U92016A: HTR1A (agonist; GuideToPharmacology)
S-14506: HTR1A (agonist; GuideToPharmacology)
LY 165,163: HTR1A (agonist; GuideToPharmacology)
IPSAPIRONE: HTR1A (agonist; GuideToPharmacology); CYP2C19 (DTC)
LP-211: HTR1A (agonist; GuideToPharmacology); DRD2 (agonist; GuideToPharmacology)
7-METHOXY-1-NAPHTHYLPIPERAZINE: HTR1A (agonist; GuideToPharmacology); HTR1B (agonist; GuideToPharmacology); HTR1D (agonist; GuideToPharmacology)
FROVATRIPTAN: HTR1A (agonist; GuideToPharmacology); HTR1D (agonist; GuideToPharmacology, TEND, TTD, TdgClinicalTrial); HTR1B (agonist; GuideToPharmacology, TEND, TTD, TdgClinicalTrial)
S-15535: HTR1A (agonist; GuideToPharmacology, TTD)
NLX-101: HTR1A (agonist; GuideToPharmacology, TTD)
ZALOSPIRONE: HTR1A (agonist; GuideToPharmacology, TTD)
DU 125530: HTR1A (inhibitor; ChEMBL)
ALVERINE: HTR1A (inhibitor; ChEMBL); HNF4A (activator; ChEMBL)
ROBALZOTAN: HTR1A (inhibitor; ChEMBL, GuideToPharmacology)
LECOZOTAN HYDROCHLORIDE: HTR1A (inhibitor; ChEMBL, TTD)
(-)-TERTATOLOL: HTR1A (inhibitor; GuideToPharmacology)
[3H]ROBALZOTAN: HTR1A (inhibitor; GuideToPharmacology)
P-MPPI: HTR1A (inhibitor; GuideToPharmacology)
P-[18F]MPPF: HTR1A (inhibitor; GuideToPharmacology)
PIZOTYLINE: HTR1A (inhibitor; GuideToPharmacology)
[11C]WAY100635: HTR1A (inhibitor; GuideToPharmacology)
GR 218,231: HTR1A (inhibitor; GuideToPharmacology)
REC 15/3079: HTR1A (inhibitor; GuideToPharmacology)
GR 125,743: HTR1A (inhibitor; GuideToPharmacology)
SDZ-216525: HTR1A (inhibitor; GuideToPharmacology)
[3H]P-MPPF: HTR1A (inhibitor; GuideToPharmacology)
(S)-UH 301: HTR1A (inhibitor; GuideToPharmacology); DRD1 (DTC); CYP2D6 (DTC)
(S)-FLUROCARAZOLOL: HTR1A (inhibitor; GuideToPharmacology); HTR1B (inhibitor; GuideToPharmacology)
SB 714786: HTR1A (inhibitor; GuideToPharmacology); HTR1B (inhibitor; GuideToPharmacology); HTR1D (inhibitor; GuideToPharmacology)
SB 272183: HTR1A (inhibitor; GuideToPharmacology); HTR1D (inhibitor; GuideToPharmacology); HTR1B (inhibitor; GuideToPharmacology)
RS-30199: HTR1A (modulator; GuideToPharmacology)
[N-methyl-3H(3)]AZ-10419369: HTR1B (TTD)
DRUGSATFDA.NDA:016727: HTR1B (TTD)
Dihydroergotamine nasal: HTR1B (TTD); HTR1D (TTD)
VR-147: HTR1B (TdgClinicalTrial); HTR1D (TdgClinicalTrial)
NARATRIPTAN HYDROCHLORIDE: HTR1B (agonist; ChEMBL); HTR1D (agonist; ChEMBL)
L-775,606: HTR1B (agonist; GuideToPharmacology)
BMS 181,101: HTR1B (agonist; GuideToPharmacology)
CP94253: HTR1B (agonist; GuideToPharmacology)
5-(NONYLOXY)-TRYPTAMINE: HTR1B (agonist; GuideToPharmacology)
